developmental and epileptic encephalopathy 29
Rattus norvegicus, Alliance of Genome Resources disease annotations

A developmental and epileptic encephalopathy characterized by onset in the first months of life of refractory myoclonic seizures, poor overall growth, congenital microcephaly with cerebral atrophy and impaired myelination on brain imaging, spasticity with abnormal movements, peripheral neuropathy, and poor visual fixation that has material basis in homozygous or compound heterozygous mutation in the AARS1 gene on chromosome 16q22.

Identifier: DOID:0080451
Synonyms: DEE29; early infantile epileptic encephalopathy 29; EIEE29
Parent terms: is a early infantile epileptic encephalopathy; is a autosomal recessive disease; is a developmental and epileptic encephalopathy
Evidence codes: IEA electronic annotation

Associated genes (1):
- Aars1 (alanyl-tRNA synthetase 1): implicated via orthology, IEA based on AARS1 (Hsa)
